# ZBTB25 (zinc finger and BTB domain containing 25) (part 3 of 3)

Organism: Homo sapiens
Source: GTRD 20.06
Method: at least one ChIP-seq meta-cluster of the factor in the promoter, -1000 to +100 bp from the transcription start site

Bound genes, continued:
PHB1, PHB2, PHETA1, PHF1, PHF10, PHF11, PHF12, PHF13, PHF19, PHF20, PHF20L1, PHF21A, PHF23, PHF7, PHIP, PHKB, PHLDB1, PHOSPHO1, PHOSPHO2, PHPT1, PHRF1, PHTF1, PHYH, PHYKPL, PI4KA,
PICALM, PIDD1, PIERCE1, PIEZO2, PIGB, PIGBOS1, PIGC, PIGG, PIGK, PIGL, PIGM, PIGO, PIGO-AS1, PIGQ, PIGT, PIGU, PIGZ, PIH1D1, PIK3C2A, PIK3IP1, PIK3R1, PIK3R2, PIK3R4, PIKFYVE, PIM3,
PINK1, PIP4K2B, PIP4P1, PIP4P2, PIP5K1A, PIP5KL1, PIPOX, PITPNA, PITPNM1, PITPNM3, PITRM1, PITX1, PITX3, PIWIL2, PJA2, PKD1L2, PKD1P6, PKD2, PKDCC, PKIG, PKLR, PKM, PKMYT1, PKN1, PKN2,
PKP3, PKP4, PLAA, PLAG1, PLAGL2, PLCD1, PLCXD1, PLD2, PLD3, PLEC, PLEKHA3, PLEKHA6, PLEKHA7, PLEKHJ1, PLEKHM1, PLEKHM3, PLEKHO2, PLGRKT, PLIN2, PLIN3, PLK1, PLK2, PLK3, PLK4, PLOD2,
PLOD3, PLPP6, PLS1, PLSCR1, PLXDC1, PLXNB1, PM20D2, PML, PMPCB, PMS2, PNISR, PNMT, PNN, PNPLA4, PNPLA6, PNPLA7, PNPT1, PNRC1, PNRC1-DT, POC1B-GALNT4, POFUT1, POGK, POGLUT1, POGZ, POLD3,
POLD4, POLDIP2, POLDIP3, POLE, POLE3, POLG, POLG-DT, POLI, POLM, POLN, POLR1B, POLR2C, POLR2D, POLR2E, POLR2H, POLR2I, POLR2J, POLR2J4, POLR2K, POLR2L, POLR2M, POLR3B, POLR3C, POLR3D, POLR3E,
POLR3F, POLR3G, POLR3GL, POLRMT, POM121, POM121C, POM121L2, POMP, POMT2, POMZP3, POP1, POP4, POP7, POT1, POTEF, POU2AF1, POU2F2, POU2F3, POU6F2, PPA2, PPARD, PPARGC1A, PPAT, PPCDC, PPFIA3,
PPHLN1, PPIAP68, PPIB, PPID, PPIH, PPIL2, PPIL3, PPIL4, PPIP5K2, PPM1A, PPM1D, PPM1G, PPM1H, PPM1M, PPM1N, PPME1, PPP1CB, PPP1R12B, PPP1R12C, PPP1R15A, PPP1R15B, PPP1R16A, PPP1R2, PPP1R21, PPP1R26,
PPP1R35, PPP1R37, PPP1R3B, PPP1R3C, PPP1R3E, PPP1R3F, PPP1R8, PPP1R9B, PPP2CA, PPP2CB, PPP2R3B, PPP3CB-AS1, PPP3R1, PPP4C, PPP4R3A, PPP4R3B, PPP4R3B-DT, PPP5D1P, PPP6C, PPP6R1, PPP6R3, PRANCR, PRCP, PRDM10, PRDM11,
PRDM15, PRDM8, PRDM9, PRDX1, PRDX2, PRDX5, PRELID1, PREX1, PRICKLE1, PRICKLE3, PRKAB1, PRKAB1-AS1, PRKAB2, PRKACA, PRKAG1, PRKCQ, PRKCQ-AS1, PRKCSH, PRKD3, PRKD3-DT, PRKDC, PRKN, PRKRIP1, PRLHR, PRLR,
PRMT5, PRMT5-DT, PRMT7, PRNP, PRNT, PRO1804, PROCR, PROSER3, PROX1, PROX1-AS1, PROZ, PRPF18, PRPF19, PRPF3, PRPF31, PRPF4, PRPF40A, PRPF40B, PRPF6, PRPSAP2, PRR11, PRR14L, PRRC2A, PRRG2, PRRT3-AS1,
PRSS27, PRSS48, PRTG, PRXL2A, PRXL2B, PSAP, PSCA, PSD3, PSKH1, PSMA3-AS1, PSMA4, PSMA6, PSMA7, PSMB3, PSMB6, PSMB7, PSMC2, PSMC3IP, PSMC4, PSMD11, PSMD12, PSMD13, PSMD14, PSMD14-DT, PSMD2,
PSMD3, PSMD4, PSMD5, PSMD6, PSMD8, PSMD9, PSME3, PSME4, PSMF1, PSMG2, PSMG3, PSMG3-AS1, PSMG4, PSORS1C1, PSPH, PSRC1, PSTK, PTBP1, PTCD1, PTDSS1, PTDSS2, PTEN, PTGES3, PTGR1, PTGR2,
PTGR3, PTK2B, PTK7, PTMA, PTMS, PTP4A2, PTP4A3, PTPA, PTPN11, PTPN12, PTPN14, PTPRG, PTPRG-AS1, PTPRH, PTPRN, PTPRS, PTPRU, PTRH2, PUF60, PUM1, PUM2, PUM3, PURB, PUS1, PUS10,
PUSL1, PVALEF, PWWP2A, PWWP3A, PXDC1, PXK, PXMP2, PXYLP1, PYCR1, PYCR2, PYM1, PYROXD1, PYROXD2, QARS1, QNG1, QPCTL, QRICH1, QRSL1, QSOX1, R3HCC1, R3HCC1L, R3HDM2, R3HDM2-DT, R3HDM4, RAB11A,
RAB11B, RAB11B-AS1, RAB11FIP2, RAB11FIP3, RAB11FIP5, RAB17, RAB17-DT, RAB1A, RAB21, RAB24, RAB27A, RAB29, RAB2B, RAB31, RAB35, RAB37, RAB3GAP2, RAB3IL1, RAB40C, RAB42, RAB43, RAB4A, RAB4A-AS1, RAB5IF, RAB7A,
RAB8B, RABAC1, RABEP1, RABEP2, RABGAP1, RABGGTA, RABL2A, RABL2B, RAC1, RACK1, RAD1, RAD17, RAD51B, RAD51C, RAD51D, RAD52, RAD54L, RAD9A, RAD9B, RAF1, RALA, RALGAPA1, RAMP1, RAN, RANBP1,
RANBP2, RANBP3, RANBP3-DT, RANBP9, RANGAP1, RAP1A, RAP1B, RAP2A, RAP2C, RAP2C-AS1, RAPGEF1, RAPGEF6, RARRES2, RARS1, RASAL2, RASAL2-AS1, RASGRF1, RASGRF2, RASL10B, RASSF1, RASSF1-AS1, RASSF3, RASSF3-AS1, RASSF4, RASSF5,
RASSF7, RASSF8, RASSF8-AS1, RAVER1, RB1, RB1-DT, RBBP5, RBBP6, RBBP9, RBCK1, RBFA, RBFOX2, RBL1, RBM12, RBM15B, RBM17, RBM22, RBM25, RBM26, RBM26-AS1, RBM27, RBM27-POU4F3, RBM28, RBM33, RBM33-DT,
RBM34, RBM38, RBM39, RBM4, RBM45, RBM4B, RBM5, RBM6, RBM7, RBM8A, RBMS1, RBMX, RBPJ, RBSN, RC3H1, RC3H1-DT, RCAN1, RCAN3, RCC1, RCC1L, RCE1, RCHY1, RCL1, RCN1, RCN2,
RCOR1, RCOR2, RCOR3, RDH11, RDH14, RDM1P5, RECQL4, REEP5, REG4, RELA, RELN, RELT, REN, REPIN1, REPS1, RER1, RERE, RESF1, RESP18, RETREG2, RETSAT, REV1, REV3L, REX1BD, REXO4,
RFC1, RFC4, RFC5, RFESD, RFFL, RFNG, RFPL2, RFXANK, RGL2, RGP1, RGPD8, RGS10, RGS14, RGS2, RGS20, RGS3, RGS5, RHBDD2, RHBDF1, RHEX, RHOB, RHOBTB3, RHOF, RHOG, RHOQ,
RHOT1, RHOT2, RHPN1, RHPN1-AS1, RIBC1, RIBC2, RIC1, RIC8A, RIC8B, RIDA, RIF1, RIGI, RILP, RILPL1, RING1, RINT1, RIOX1, RIT1, RMC1, RMDN1, RMDN2, RMND1, RMND5A, RMP24, RMRP,
RN7SKP175, RN7SKP92, RN7SL3, RN7SL382P, RN7SL521P, RN7SL525P, RN7SL736P, RN7SL832P, RNA5SP146, RNA5SP155, RNA5SP158, RNA5SP18, RNA5SP19, RNA5SP21, RNA5SP60, RNASE11, RNASEH1, RNASEH1-DT, RNASEH2A, RND2, RND3, RNF103, RNF103-CHMP3, RNF11, RNF111,
RNF115, RNF126, RNF128, RNF130, RNF139, RNF139-DT, RNF14, RNF149, RNF157-AS1, RNF166, RNF168, RNF185, RNF187, RNF19A, RNF19B, RNF208, RNF213, RNF214, RNF215, RNF216, RNF220, RNF24, RNF25, RNF34, RNF4,
RNF41, RNF43, RNF6, RNF7, RNFT2, RNGTT, RNH1, RNMT, RNPC3, RNPC3-DT, RNPS1, RNU1-1, RNU1-38P, RNU11, RNU12, RNU2-63P, RNU4-1, RNU4-2, RNU4ATAC, RNU5A-1, RNU5A-8P, RNU5E-1, RNU5E-4P, RNU5F-1, RNU6-1276P,
RNU6-2, RNU6-323P, RNU6-433P, RNU6-728P, RNU6-745P, RNU6-883P, RNU6-9, RNU6ATAC, RNU7-1, RNU7-27P, RNVU1-14, RNVU1-15, RNVU1-19, RNVU1-26, RNVU1-28, RNVU1-6, RNVU1-7, RNY4P10, RO60, ROBO3, ROCK1, ROCK1P1, ROMO1, RORA, RORC,
RP2, RPA1, RPA3, RPE, RPEL1, RPF2, RPGR, RPH3A, RPH3AL, RPIA, RPL11, RPL12, RPL13, RPL13A, RPL13P5, RPL17, RPL17-C18orf32, RPL18, RPL19, RPL21, RPL21P42, RPL22, RPL22L1, RPL23, RPL23AP21,
RPL23AP5, RPL23AP7, RPL23AP82, RPL24, RPL26, RPL26L1, RPL26L1-AS1, RPL27, RPL27A, RPL29, RPL3, RPL31, RPL32P27, RPL32P3, RPL35, RPL35AP17, RPL36, RPL36A, RPL36A-HNRNPH2, RPL37, RPL38, RPL41, RPL4P6, RPL5, RPL6,
RPL7A, RPL8, RPL9P14, RPP14, RPP25L, RPP38, RPP38-DT, RPPH1, RPRD1A, RPRD1B, RPRD2, RPS10, RPS10-NUDT3, RPS11, RPS13, RPS15, RPS15A, RPS15P2, RPS16, RPS17, RPS18, RPS19, RPS20, RPS20P29, RPS21,
RPS21-DT, RPS27, RPS2P46, RPS3, RPS3A, RPS4X, RPS4XP16, RPS4Y1, RPS6, RPS6KA3, RPS6KA5, RPS6KB2, RPS6KC1, RPS7, RPS8, RPS9, RPSAP31, RPTOR, RPUSD1, RPUSD4, RRAGA, RRAGC, RRAGC-DT, RRAS, RRBP1,
RREB1, RRM2B, RRN3P3, RRP1, RRP12, RRP15, RRP1B, RRP36, RRP8, RRP9, RSAD1, RSBN1, RSBN1L, RSL24D1, RSRC2, RSRP1, RTBDN, RTF2, RTKN2, RTN4, RTN4IP1, RTN4R, RTTN, RUFY2, RUFY3,
RUFY4, RUNDC3A, RUSF1, RUSF1-DT, RUVBL1, RWDD1, RWDD2A, RXFP3, RXRA, RXRB, S100A11, S100A2, S100PBP, SAC3D1, SACK1H, SACM1L, SAE1, SAFB, SAFB2, SAMD10, SAMD11, SAMD14, SAMD4B, SAMD8, SAMM50,
SAP18, SAP30, SAP30-DT, SAP30L, SAP30L-AS1, SAR1A, SAR1B, SARAF, SART1, SASS6, SAT1, SAT1-DT, SATB2, SAV1, SAXO1, SBDS, SBDSP1, SBNO1, SBNO2, SC5D, SCAF1, SCAF11, SCAI, SCAMP3, SCAMP4,
SCAMP5, SCAND1, SCAND3, SCAND3-AS1, SCAP, SCARNA13, SCARNA16, SCAT1, SCFD1, SCG3, SCGN, SCLY, SCN1B, SCN2A, SCNN1A, SCNN1G, SCO1, SCRIB, SCRN2, SCRT1, SCTR-AS1, SDAD1, SDC4, SDCBP, SDCBP2,
SDCCAG8, SDE2, SDF2, SDF4, SDHA, SDHAF2, SDHAF3, SDHB, SDK1, SDR39U1, SEC11A, SEC13, SEC14L1, SEC14L5, SEC16A, SEC1P, SEC22B, SEC22C, SEC23A, SEC23B, SEC23IP, SEC24A, SEC31A, SEC61A1, SEC63,
SECISBP2, SECISBP2L, SECTM1, SEH1L, SEL1L3, SELENOH, SELENOI, SELENOP, SELL, SEMA3B, SEMA4B, SEMA4C, SEMA4G, SEMA6A, SEMA6B, SEMA6C, SENP1, SENP3, SENP5, SENP6, SEPHS1, SEPSECS, SEPTIN1, SEPTIN10, SEPTIN7P13,
SEPTIN7P2, SEPTIN7P9, SEPTIN8, SEPTIN9, SERGEF, SERINC4, SERP1, SERPINA10, SERPINA11, SERPINA7, SERPINB1, SERPINB6, SERPINB8, SERPINB9, SERPINI1, SERTAD2, SERTAD3, SERTAD3-AS1, SESN1, SESN2, SESTD1, SETD1A, SETD2, SETD3, SETD5,
SETD6, SETD9, SETDB1, SETDB2, SETX, SEZ6, SEZ6L2, SF1, SF3A1, SF3A2, SF3A3, SF3B3, SF3B5, SF3B6, SFN, SFT2D2, SFXN4, SGCE, SGK1, SGMS1, SGO2, SGPL1, SGSM2, SGTA, SH2B1,
SH2B2, SH2D6, SH2D7, SH3BGRL2, SH3BGRL3, SH3BP2, SH3D19, SH3GL1, SH3GLB1, SH3PXD2B, SH3RF2, SH3YL1, SHANK2, SHARPIN, SHC2, SHF, SHFL, SHISA5, SHLD2, SHLD3, SHMT1, SHOC2, SHQ1, SIAE, SIAH1,
SIAH2, SIDT2, SIK3, SIKE1, SIN3A, SIN3B, SIPA1, SIRAL1, SIRT1, SIRT3, SIRT6, SIVA1, SIX4, SIX5, SKA2, SKI, SKIC2, SKIC8, SKIDA1, SKIL, SLBP, SLC12A1, SLC12A4, SLC12A7, SLC13A3,
SLC13A5, SLC14A1, SLC14A2, SLC15A4, SLC16A13, SLC16A3, SLC16A5, SLC17A6, SLC17A9, SLC1A5, SLC20A1, SLC20A2, SLC22A11, SLC22A23, SLC22A31, SLC22A4, SLC23A1, SLC24A1, SLC25A10, SLC25A12, SLC25A13, SLC25A15, SLC25A16, SLC25A25, SLC25A32,
SLC25A35, SLC25A36, SLC25A37, SLC25A38, SLC25A39, SLC25A4, SLC25A40, SLC25A45, SLC25A46, SLC25A5, SLC25A5-AS1, SLC25A51, SLC25A53, SLC26A2, SLC27A5, SLC29A1, SLC2A1-DT, SLC2A2, SLC2A4, SLC2A4RG, SLC2A9, SLC2A9-AS1, SLC30A1, SLC30A5, SLC31A1,
SLC33A1, SLC33A2, SLC35A1, SLC35A3, SLC35A5, SLC35B1, SLC35B2, SLC35D1, SLC35D2, SLC35E1, SLC35E2B, SLC35H1, SLC36A4, SLC37A3, SLC37A4, SLC38A1, SLC38A10, SLC38A12, SLC38A2, SLC38A4-AS1, SLC38A6, SLC39A10, SLC39A11, SLC39A13, SLC39A3,
SLC39A4, SLC39A6, SLC39A7, SLC41A3, SLC41A3-AS1, SLC44A1, SLC44A4, SLC45A4, SLC49A4, SLC4A2, SLC51B, SLC52A2, SLC5A3, SLC66A1, SLC66A3, SLC67A2, SLC6A12, SLC6A15, SLC6A6, SLC71A3P, SLC75A1, SLC7A11, SLC7A5, SLC7A6, SLC7A6OS,
SLC7A7, SLC8A2, SLC9A1, SLC9A4, SLC9A5, SLC9D1, SLIRP, SLMAP, SLTM, SLX4IP, SLX9, SMAD2, SMAD4, SMAD5, SMAD6, SMAGP, SMAP1, SMARCA2, SMARCAL1, SMARCC2, SMARCD1, SMARCD2, SMC1A, SMC1B, SMC4,
SMCHD1, SMCR8, SMDT1, SMG1, SMG1P1, SMG1P3, SMG5, SMG6, SMG7, SMG7-AS1, SMG8, SMIM12, SMIM14, SMIM14-DT, SMIM15, SMIM19, SMIM2-AS1, SMIM20, SMIM24, SMIM26, SMIM29, SMOC1, SMOX, SMPD3, SMPD4,
SMPD4BP, SMTN, SMURF1, SMURF2, SMYD2, SMYD4, SNAI1, SNAP23, SNAP25-AS1, SNAP29, SNAP47, SNAPC2, SNAPC3, SNAPC4, SNAPIN, SNF8, SNHG10, SNHG11, SNHG12, SNHG17, SNHG20, SNHG25, SNHG26, SNHG3, SNHG31,
SNHG32, SNHG5, SNHG7, SNORA13, SNORA16A, SNORA21, SNORA48, SNORA50C, SNORA57, SNORA60, SNORC, SNORD104, SNORD118, SNORD13, SNORD15A, SNORD2, SNORD3J, SNORD43, SNORD46, SNORD48, SNORD50B, SNORD54, SNORD55, SNORD58B, SNORD95,
SNRNP27, SNRNP35, SNRNP48, SNRPA, SNRPA1, SNRPA1-DT, SNRPB, SNRPB2, SNRPC, SNRPD1, SNRPD2, SNRPD3, SNRPE, SNRPG, SNTG1, SNU13, SNUPN, SNX1, SNX10, SNX11, SNX17, SNX18, SNX24, SNX25, SNX29,
SNX3, SNX33, SNX5, SNX7, SNX9, SOCS3, SOCS3-DT, SOCS4, SOCS7, SOD2, SON, SORBS1, SORBS3, SORL1, SORL1-AS1, SORT1, SOS1, SOS2, SOWAHC, SOX13, SOX18, SOX2-OT, SOX6, SOX9, SOX9-AS1,
SP3, SPA17, SPACA6, SPAG16, SPAG4, SPAG8, SPATA2, SPATA20, SPATS2L, SPC24, SPCS1, SPCS3, SPDL1, SPEF1, SPEN, SPHK1, SPHK2, SPICP4, SPIN2B, SPINDOC, SPMIP4, SPNS1, SPOCK2, SPON2, SPOP,
SPOUT1, SPPL2A, SPPL2B, SPRED2, SPRING1, SPRYD3, SPRYD4, SPRYD7, SPSB3, SPTAN1, SPTB, SPTBN4, SPTLC1, SPTLC2, SPTY2D1, SQSTM1, SRA1, SRBD1, SRCAP, SRD5A1, SRD5A3-AS1, SREK1, SRFBP1, SRM, SRP19,
SRP68, SRP72P2, SRP9, SRPK1, SRPK2, SRPRA, SRR, SRRD, SRRM3, SRRM5, SRRT, SRSF11, SRSF2, SRSF6, SRSF9, SS18L1, SSB, SSBP1, SSBP4, SSC4D, SSH2, SSR1, SSR4, SSRP1, SSTR5,
SSTR5-AS1, SSU72, SSU72-AS1, SSUH2, SSX2IP, ST3GAL1, ST3GAL4, ST6GAL1, ST7-AS1, ST7-OT4, STAG3, STAG3L5P, STAM, STAM-DT, STAM2, STAP2, STARD6, STAT1, STAT2, STAT3, STAT4-AS1, STAT5B, STAT6, STAU1, STAU2,
STC2, STEAP1, STEAP2, STEAP2-AS1, STIL, STIP1, STK10, STK11, STK16, STK24, STK25, STK32B, STK32C, STK33, STK35, STK36, STK38L, STK4, STK4-DT, STK40, STKLD1, STMN1, STMN3, STN1, STOML1,
STOML2, STPG1, STRADA, STRADB, STRAP, STRN4, STT3B, STX10, STX12, STX16, STX16-NPEPL1, STX18, STX18-AS1, STX3, STX4, STX6, STX8, STXBP4, STXBP5-AS1, STXBP5L, STYX, STYXL1, SUB1, SUCLG2-DT, SUDS3,
SUGCT, SUGP2, SUGT1, SUGT1-DT, SULF2, SULT1A2, SULT1C2, SULT2A1, SUMO1, SUN1, SUPT3H, SUPT4H1, SUPT5H, SUPT6H, SURF1, SURF2, SURF4, SURF6, SUV39H1, SUV39H2, SUZ12, SVIL, SVIL-AS1, SVIP, SVOP,
SWAP70, SWI5, SWT1, SYCE3, SYDE2, SYMPK, SYN1, SYNCRIP, SYNDIG1L, SYNE3-AS1, SYNGAP1, SYNGR2, SYNJ1, SYNJ2, SYNJ2BP, SYNJ2BP-COX16, SYNM, SYNRG, SYP, SYT14, SYT17, SYT4, SYT5, SYT7, SYTL1,
SYTL2, SYVN1, SZRD1, SZT2, TAB1, TAB2, TAB3, TACC3, TACO1, TACR1-AS1, TADA2A, TAF10, TAF11, TAF13, TAF15, TAF1B, TAF1C, TAF1D, TAF2, TAF3, TAF4, TAF5L, TAF8, TAF9, TAFA2,
TAFAZZIN, TAMM41, TAOK1, TAOK3, TAP2, TAPT1, TAPT1-AS1, TARID, TARS1, TARS3, TAS1R1, TASOR, TASOR2, TATDN1, TATDN3, TBC1D10A, TBC1D13, TBC1D14, TBC1D16, TBC1D19, TBC1D22A, TBC1D2B, TBC1D31, TBC1D8, TBC1D8-AS1,
TBCB, TBCC, TBCCD1, TBCD, TBCEL, TBL1X, TBL1XR1, TBL2, TBL3, TBPL1, TBX10, TBX3, TCAF1, TCAM1P, TCEA1, TCEA2, TCEANC, TCERG1, TCF12, TCF3, TCFL5, TCHP, TCOF1, TCTA, TDG,
TDP1, TDP2, TDRD10, TDRD7, TDRP, TEAD1, TEAD4, TECPR2, TEDC2, TEFM, TELO2, Telomerase-vert, TEN1, TENT4A, TENT4B, TERC, TERF1, TERF2, TERLR1, TESC, TESK1, TET1, TEX10, TEX14, TEX2,
TEX22, TEX261, TEX264, TEX38, TF, TFAM, TFB2M, TFEB, TFPI, TFPT, TFR2, TFRC, TGDS, TGFA, TGFBI, TGFBR3L, TGIF1, TGIF2, TGIF2-RAB5IF, TGILR, TGM2, TGOLN2, TGS1, THADA, THAP1,
THAP12, THAP3, THAP4, THAP6, THAP7, THAP7-AS1, THAP8, THBS4, THEM4, THOC2, THOP1, THRAP3, THTPA, THUMPD1, THUMPD3-AS1, TICAM1, TIGD1, TIGD2, TIGD4, TIGD5, TIGD6, TIMM10, TIMM22, TIMM23, TIMM23B,
TIMM29, TIMM44, TIMM50, TIMM8A, TIMMDC1, TIMP3, TIPE1, TIPE2, TIPIN, TIPRL, TJAP1, TJP2, TJP3, TK1, TK2, TKFC, TKT, TLCD3B, TLE3, TLE6, TLK1, TLK2, TLL2, TLN1, TLN2,
TLNRD1, TM2D1, TM2D3, TM7SF2, TM9SF1, TMA16, TMA7, TMBIM1, TMBIM4, TMBIM6, TMC4, TMC7, TMCC1, TMCC1-DT, TMCC2, TMCC3, TMCO1, TMED2, TMED4, TMED7, TMED7-TICAM2, TMEM101, TMEM106B, TMEM106C, TMEM115,
TMEM120A, TMEM121, TMEM126A, TMEM127, TMEM129, TMEM131, TMEM132A, TMEM135, TMEM14A, TMEM14B, TMEM14B-DT, TMEM14C, TMEM161A, TMEM161B, TMEM161B-DT, TMEM167B, TMEM167B-DT, TMEM168, TMEM170A, TMEM179, TMEM179B, TMEM18, TMEM18-DT, TMEM181, TMEM182,
TMEM183A, TMEM184A, TMEM186, TMEM187, TMEM191C, TMEM192, TMEM198, TMEM198B, TMEM203, TMEM208, TMEM222, TMEM230, TMEM232, TMEM242, TMEM248, TMEM250, TMEM254, TMEM256, TMEM259, TMEM263, TMEM263-DT, TMEM268, TMEM33, TMEM37, TMEM38B,
TMEM39A, TMEM39B, TMEM41A, TMEM41B, TMEM43, TMEM44, TMEM50A, TMEM50B, TMEM62, TMEM63B, TMEM68, TMEM69, TMEM70, TMEM79, TMEM80, TMEM82, TMEM87A, TMEM8B, TMEM9B, TMF1, TMPPE, TMSB10, TMT1B, TMTC2, TMTC3,
TMTC4, TMUB1, TMUB2, TMX1, TMX3, TNFAIP1, TNFSF4, TNIP1, TNIP2, TNK2, TNKS2, TNKS2-DT, TNPO1, TNPO2, TNPO3, TNRC6A, TNRC6B, TNRC6C-AS1, TNS1, TNS2, TOB1, TOB1-AS1, TOB2, TOE1, TOM1L1,
TOMM22, TOMM40, TOMM5, TOMM6, TOP1MT, TOP3A, TOP3B, TOR1A, TOR1AIP1, TOR1AIP2, TOR1B, TOR4A, TOX4, TP53, TP53BP2, TP53I13, TP53INP2, TP53TG1, TP53TG5, TPD52L1, TPD52L2, TPGS1, TPGS2, TPH2, TPI1P2,
TPK1, TPM3P9, TPM4, TPR, TPRG1L, TPRN, TPST1, TPT1, TRA2A, TRA2B, TRADD, TRAF1, TRAF2, TRAF3IP2-AS1, TRAIP, TRAK2, TRAM1, TRAM2, TRAM2-AS1, TRAPPC10, TRAPPC13, TRAPPC14, TRAPPC5, TRAPPC6B, TRAPPC9,
TRAV2, TRAV41, TRCR1, TRDMT1, TREX1, TRGV7, TRIAP1, TRIB1, TRIB3, TRIM23, TRIM27, TRIM28, TRIM33, TRIM35, TRIM37, TRIM41, TRIM44, TRIM50, TRIM52, TRIM65, TRIM67, TRIM69, TRIM74, TRIP10, TRIP12,
TRIP13, TRIP4, TRIR, TRIT1, TRMT1, TRMT10C, TRMT112, TRMT13, TRMT1L, TRMT2A, TRMT5, TRMT6, TRMT61A, TRMT61B, TRMU, TRNAU1AP, TRNP1, TRNT1, TRPC4AP, TRPT1, TRPV2, TRUB1, TRUB2, TSC1, TSC2,
TSC22D2, TSEN15, TSEN54, TSFM, TSG101, TSGA10, TSHR, TSHZ1, TSLIG2, TSLIG3B, TSN, TSNARE1, TSNAX, TSNAX-DISC1, TSNAX-DT, TSPAN10, TSPAN14, TSPAN31, TSPAN4, TSR1, TSR3, TSSC4, TSSK3, TSSK6, TSTD2,
TTBK2, TTC13, TTC14, TTC14-DT, TTC19, TTC21B, TTC23, TTC27, TTC39A, TTC39C, TTC4, TTC41P, TTC7A, TTC8, TTC9C, TTF1, TTI1, TTI2, TTL, TTLL1, TTLL11, TTLL12, TTLL4, TTLL5, TTYH1,
TUBA1B, TUBA1C, TUBA3FP, TUBA4A, TUBB3, TUBB4B, TUBE1, TUBGCP2, TUBGCP3, TUBGCP5, TUBGCP6, TUFM, TULP4, TUT1, TVP23B, TVP23C, TVP23C-CDRT4, TWF1, TXNDC11, TXNDC15, TXNDC17, TXNDC5, TXNDC9, TXNIP, TXNL1,
TXNRD1, TXNRD2, TXNRD3, TYK2, TYMP, TYW1, TYW1B, TYW3, TYW5, U2AF2, U2SURP, U2SURP-AS1, U47924.2, U8, UACA, UAP1, UBA1, UBA2, UBA52, UBAC1, UBALD1, UBASH3B, UBB, UBC, UBE2B,
UBE2D1, UBE2D2, UBE2D3, UBE2E1, UBE2F, UBE2F-SCLY, UBE2G2, UBE2H, UBE2I, UBE2J1, UBE2J2, UBE2L3, UBE2N, UBE2Q2P1, UBE2Q2P13, UBE2V1, UBE2V1P4, UBE2V2, UBE2W, UBE2Z, UBE3D, UBE4A, UBFD1, UBL3, UBL7,
UBL7-DT, UBN1, UBN2, UBR3, UBR4, UBR5, UBR7, UBXN1, UBXN4, UBXN6, UCHL5, UCP2, UEVLD, UFD1-AS1, UFL1, UFM1, UGCG, UGDH, UGDH-AS1, UGGT1, UGT2A3, UGT2B10, UGT2B4, UICLM, UIMC1,
ULBP1, UMAD1, UMPS, UNC13A, UNC13B, UNC45A, UNC50, UNC80, UNC93B1, UPF1, UPF3A, UPF3B, UPP2, UQCC3, UQCC4, UQCC6, UQCRFS1-DT, UQCRH, URB2, URI1, UROD, USE1, USF1, USF2, USH1G,
USHBP1, USP10, USP12, USP15, USP16, USP19, USP2, USP2-AS1, USP21, USP24, USP3, USP3-AS1, USP30, USP31, USP32, USP33, USP34, USP34-DT, USP36, USP37, USP38, USP38-DT, USP39, USP4, USP40,
USP42, USP43, USP44, USP45, USP47, USP48, USP6NL, USP7, USP8, USP9X, USPL1, UTP11, UTP14A, UTP18, UTP23, UTP3, UTP4, UTP6, UTRN, UTS2B, UVSSA, VAMP2, VAPA, VARS2, VASP,
VAX2, VCF1, VCF2, VCL, VCPKMT, VDAC2, VDAC3, VEGFA, VESTAR, VEZF1, VGF, VHL, VIP, VIRMA, VIRMA-DT, VKORC1, VKORC1L1, VMA12, VMAC, VMP1, VNN3P, VOPP1, VPS11, VPS13A, VPS13D,
VPS16, VPS18, VPS25, VPS26C, VPS28, VPS29, VPS33A, VPS33B, VPS33B-DT, VPS36, VPS37C, VPS37D, VPS39, VPS51, VPS52, VPS53, VPS72, VPS9D1, VRK1, VRK2, VRK3, VRTN, VSIG10, VSIR, VSNL1,
VTA1, VTN, VTRNA1-1, VTRNA1-2, VTRNA1-3, VWA1, VWA5B2, VWA7, VWA8, VWA8-AS1, VWC2L, WAC, WAPL, WAPL-DT, WARS1, WARS2, WARS2-AS1, WAS, WASH2P, WASHC2A, WASHC2C, WASHC2FP, WASHC4, WASL, WASL-DT,
WBP4, WDCP, WDFY1, WDHD1, WDR1, WDR11, WDR11-DT, WDR18, WDR24, WDR25, WDR27, WDR31, WDR36, WDR37, WDR45, WDR45B, WDR47, WDR53, WDR62, WDR74, WDR75, WDR82, WDR90, WDTC1, WEE2-AS1,
WHAMM, WHR1, WIZ, WNT10A, WRAP53, WRNIP1, WSB1, WSB2, WSCD1, WTAP, WTIP, WWC1, WWC3, WWOX, WWP2, XBP1, XIAP, XKR9, XPC, XPNPEP1, XPO1, XPO6, XPO7, XPOT, XPOTP1,
XRCC2, XRCC5, XRN1, XRN2, XTBD1, XXYLT1, XYLB, YAF2, YAP1, YARS1, YBEY, YBX1, YBX3, YES1, YIF1A, YIF1B, YIPF1, YIPF2, YIPF6, YJU2, YKT6, YLPM1, YME1L1, YPEL1, YPEL2,
YPEL3, YPEL3-DT, YTHDC1, YTHDC2, YTHDF3, YWHAB, YWHAE, YWHAH, YWHAQ, YY1, Y_RNA, Z82214.1, Z82244.2, Z93241.1, Z93930.2, Z93930.3, Z94721.1, Z99572.1, ZBBX, ZBED4, ZBED6, ZBED8L, ZBTB1, ZBTB14, ZBTB18,
ZBTB25, ZBTB34, ZBTB35, ZBTB39, ZBTB40, ZBTB41, ZBTB42, ZBTB44, ZBTB44-DT, ZBTB45, ZBTB46, ZBTB7A, ZBTB9, ZC3H10, ZC3H11A, ZC3H12A, ZC3H15, ZC3H18, ZC3H3, ZC3H4, ZC3H7A, ZC3H7B, ZC3HAV1, ZC3HC1, ZCCHC14,
ZCCHC2, ZCCHC4, ZCCHC8, ZCCHC9, ZCRB1, ZCWPW2, ZDHHC16, ZDHHC17, ZDHHC18, ZDHHC21, ZDHHC4, ZDHHC5, ZDHHC8BP, ZER1, ZFAND2A, ZFAND2A-DT, ZFAND2B, ZFAND3, ZFAND3-DT, ZFAND4, ZFAT, ZFHX2, ZFHX3, ZFP36, ZFP36L1,
ZFP36L2, ZFP37, ZFP41, ZFP62, ZFP64, ZFP91, ZFPL1, ZFPM1, ZFR, ZFTRAF1, ZFX-AS1, ZFYVE16, ZFYVE27, ZFYVE9, ZGPAT, ZGRF1, ZHX1, ZHX1-C8orf76, ZIM2, ZIM2-AS1, ZKSCAN1, ZKSCAN2, ZKSCAN2-DT, ZKSCAN3, ZKSCAN4,
ZKSCAN8, ZMAT1, ZMAT2, ZMAT3, ZMIZ1-AS1, ZMPSTE24, ZMYM1, ZMYM5, ZMYND10, ZMYND11, ZMYND8, ZNF10, ZNF101, ZNF106, ZNF112, ZNF12, ZNF136, ZNF140, ZNF142, ZNF143, ZNF143-AS1, ZNF146, ZNF148, ZNF155, ZNF16,
ZNF165, ZNF174, ZNF18, ZNF181, ZNF184, ZNF185, ZNF189, ZNF195, ZNF2, ZNF20, ZNF200, ZNF205, ZNF213, ZNF213-AS1, ZNF217, ZNF219, ZNF221, ZNF227, ZNF23, ZNF232, ZNF232-AS1, ZNF235, ZNF236-DT, ZNF25, ZNF25-DT,
ZNF250, ZNF251, ZNF252P, ZNF256, ZNF264, ZNF267, ZNF268, ZNF271P, ZNF274, ZNF276, ZNF280C, ZNF280D, ZNF282, ZNF286A, ZNF286B, ZNF292, ZNF296, ZNF3, ZNF30, ZNF318, ZNF326, ZNF329, ZNF337, ZNF337-AS1, ZNF34,
ZNF341, ZNF341-AS1, ZNF346, ZNF350, ZNF354A, ZNF354B, ZNF367, ZNF37BP, ZNF382, ZNF384, ZNF385A, ZNF385C, ZNF394, ZNF397, ZNF398, ZNF408, ZNF410, ZNF416, ZNF420, ZNF425, ZNF426, ZNF426-DT, ZNF428, ZNF432, ZNF436,
ZNF436-AS1, ZNF438, ZNF444, ZNF445, ZNF451, ZNF460, ZNF461, ZNF473, ZNF48, ZNF484, ZNF490, ZNF491, ZNF497, ZNF500, ZNF501, ZNF503, ZNF503-AS2, ZNF511, ZNF511-PRAP1, ZNF512B, ZNF514, ZNF516, ZNF516-AS1, ZNF518A, ZNF521,
ZNF524, ZNF528, ZNF528-AS1, ZNF529, ZNF529-AS1, ZNF540, ZNF543, ZNF544, ZNF546, ZNF548, ZNF549, ZNF552, ZNF554, ZNF558, ZNF565, ZNF569, ZNF570, ZNF571, ZNF572, ZNF575, ZNF576, ZNF579, ZNF580, ZNF581, ZNF583,
ZNF587B, ZNF589, ZNF593, ZNF594, ZNF594-DT, ZNF596, ZNF598, ZNF605, ZNF606, ZNF606-AS1, ZNF608, ZNF609, ZNF614, ZNF620, ZNF622, ZNF623, ZNF624, ZNF628, ZNF629, ZNF638, ZNF641, ZNF646, ZNF649, ZNF655, ZNF664,
ZNF668, ZNF669, ZNF672, ZNF674, ZNF674-AS1, ZNF687, ZNF687-AS1, ZNF689, ZNF692, ZNF692-DT, ZNF696, ZNF7, ZNF703, ZNF704, ZNF706, ZNF721, ZNF74, ZNF740, ZNF746, ZNF747, ZNF76, ZNF761, ZNF764, ZNF766, ZNF767P,
ZNF770, ZNF773, ZNF775, ZNF775-AS1, ZNF778, ZNF778-DT, ZNF780B, ZNF782, ZNF783, ZNF784, ZNF787, ZNF79, ZNF791, ZNF800, ZNF805, ZNF808, ZNF821, ZNF827, ZNF839, ZNF84, ZNF84-DT, ZNF841, ZNF862, ZNF865, ZNF878,
ZNF891, ZNF892, ZNF91, ZNHIT1, ZNHIT2, ZNHIT3, ZNHIT6, ZNRD2, ZNRF2, ZNRF3, ZSCAN12, ZSCAN16, ZSCAN16-AS1, ZSCAN21, ZSCAN22, ZSCAN26, ZSCAN30, ZSCAN32, ZSCAN9, ZSWIM4, ZSWIM7, ZSWIM9, ZUP1, ZZEF1, ZZZ3
